Set: Pancreatic carcinoma resectable
Species: Homo sapiens
Database: Enrichr library DisGeNET
Set type: genes associated with a disease
Resource: https://www.disgenet.org

Genes (17):
ATM BCL2 CHEK1 CHEK2 EGF GLI1 MDM2 MIR21 MIR3679 MIR940 MRC1 MUC4 RECQL SMAD4 TNF TP53 ZNF35
